Organism: Homo sapiens
Source: miEAA, miRWalk Pathways mature

microRNAs (18):
- hsa-miR-26b-5p
- hsa-miR-107
- hsa-miR-124-3p
- hsa-miR-335-5p
- hsa-miR-125b-5p
- hsa-miR-340-5p
- hsa-miR-199a-5p
- hsa-let-7b-5p
- hsa-miR-103a-3p
- hsa-miR-631
- hsa-miR-221-3p
- hsa-miR-488-3p
- hsa-miR-320a-3p
- hsa-miR-132-3p
- hsa-miR-27b-3p
- hsa-miR-24-3p
- hsa-miR-488-5p
- hsa-miR-296-3p

microRNA set: WP691 Tamoxifen metabolism
